Set: abnormality of the vertebral column
Species: Homo sapiens
Database: Harmonizome dataset HPO Gene-Disease Associations
Description: Any abnormality of the vertebral column. (Human Phenotype Ontology, HP_0000925)
Link: http://compbio.charite.de/hpoweb/showterm?id=HP:0000925
Set type: phenotype
Association: gene-phenotype associations by mapping disease genes to disease phenotypes
Measurement: association by data aggregation

Genes (697):
A2ML1 ABCB7 ABCC6 ABCC9 ACADS ACAN ACP5 ACTA1 ACTB ACTG1 ACVR1 ADA ADAMTS10 ADAMTS2 ADAMTSL2 AGA AHI1 AIFM1 AIMP1 AIP AKT1 ALDH18A1 ALDH3A2 ALDOA ALMS1
ALPL ALS2 AMER1 ANK1 ANKH ANKRD11 ANO5 ANTXR2 AP1S2 APTX ARID1A ARID1B ARL13B ARL6 ARSB ARSL ARVCF ARX ASAH1 ASXL1 ATL1 ATP6V0A2 ATP7A ATR ATRIP
ATRX B3GALNT2 B3GALT6 B3GAT3 B3GLCT B4GALNT1 B9D1 B9D2 BAG3 BANF1 BAZ1B BBIP1 BBS1 BBS10 BBS12 BBS2 BBS4 BBS5 BBS7 BBS9 BCOR BCR BDNF BICD2 BIN1
BLM BMP1 BMP4 BMPER BMS1 BPNT2 BRAF BRCA2 BRIP1 BUB1B CANT1 CASK CAVIN1 CBL CBS CC2D2A CCBE1 CCDC22 CCDC8 CCN6 CD96 CDKL5 CEP152 CEP290 CEP41
CHD7 CHL1 CHN1 CHRM3 CHRNA1 CHRND CHRNE CHRNG CHST14 CHST3 CLCF1 CLCN7 CLIC2 CLIP2 CLPP CNTN4 COG1 COL10A1 COL11A1 COL11A2 COL1A1 COL1A2 COL27A1 COL2A1 COL3A1
COL5A1 COL5A2 COL6A1 COL6A2 COL6A3 COL9A1 COL9A2 COL9A3 COLEC11 COLQ COMP COMT COX7B CPAP CPLANE1 CRBN CREBBP CRKL CRLF1 CRTAP CSPP1 CTC1 CTDP1 CTNND2 CTSK
CUL4B CUL7 DACT1 DAG1 DCHS1 DDHD1 DDR2 DDX59 DEAF1 DHCR7 DHODH DKC1 DKK1 DLL3 DLX5 DMD DNA2 DNMT3A DOK7 DPAGT1 DPM2 DUX4 DYM DYNC2H1 DYNC2I1
DYNC2I2 EBP ECEL1 EFNB1 EGR2 EIF2AK3 ELN ELP1 ERCC1 ERCC2 ERCC4 ERCC5 ERCC6 ERCC8 ERF ERLIN2 ESCO2 EXT1 EXT2 EYA1 EZH2 FAM111A FAM111B FAM20C FANCA
FANCB FANCC FANCD2 FANCE FANCF FANCG FANCI FANCL FANCM FAT4 FBLN5 FBN1 FBN2 FBXL4 FGD1 FGD4 FGF20 FGF23 FGFR1 FGFR2 FGFR3 FHL1 FKBP10 FKBP14 FKRP
FKTN FLII FLNA FLNB FLVCR1 FMR1 FNBP4 FOXF1 FOXG1 FRAS1 FREM2 FRG1 FTO FUCA1 FUZ FXN GABRD GAD1 GALNS GAN GARS1 GATA1 GATA4 GBA1 GBA2
GCH1 GDAP1 GDF3 GDF5 GDF6 GJA1 GJB1 GJC2 GLB1 GLE1 GLI3 GMPPB GNAQ GNAS GNE GNPAT GNPTAB GNPTG GNS GORAB GOSR2 GP1BB GPC3 GPC4 GPC6
GPX4 GRIP1 GTF2I GTF2IRD1 GUSB H19 HACD1 HARS2 HBA1 HBA2 HCCS HDAC4 HDAC6 HDAC8 HES7 HGD HGSNAT HHAT HIBCH HIC1 HIRA HK1 HMGA2 HMGB3 HNF1B
HOXA13 HOXD13 HPGD HRAS HSD17B10 HSD17B4 HSPB8 HSPG2 HTRA1 HYCC1 IDH1 IDH2 IDS IDUA IFITM5 IFT27 IFT80 IGBP1 IGF2 IHH IKBKG IL1RN INPP5E INPPL1 IRF6
ITGA7 ITGA8 JAG1 KANSL1 KAT6B KCNAB2 KCNJ2 KCNJ8 KCNK9 KCNQ1OT1 KDM6A KIF1A KIF22 KIF5A KIF7 KIFBP KLHL41 KLLN KMT2A KMT2D KRAS L1CAM LAMA2 LARGE1 LARP7
LARS2 LBR LEMD3 LETM1 LFNG LHX1 LHX3 LIFR LIG4 LIMK1 LMNA LMX1B LRP4 LRP5 LZTFL1 MAMLD1 MAN2B1 MAP2K1 MAP2K2 MAPK1 MAPT MARS2 MASP1 MATN3 MBTPS2
MECP2 MED12 MEGF10 MEGF8 MEIS2 MEOX1 MESP2 MFN2 MGAT2 MGME1 MKKS MKS1 MMP13 MMP2 MNX1 MOGS MPL MPZ MSX2 MTM1 MTMR2 MVK MYH3 MYH7 MYL2
NAA10 NAGLU NALCN NBAS NBN NDN NDP NEB NECTIN1 NELFA NEU1 NF1 NF2 NFIX NHP2 NIN NIPBL NKX3-2 NLRP1 NOG NOP10 NOTCH2 NOTCH3 NPHP1 NPR2
NRAS NRXN1 NSD1 NSD2 NSDHL NSUN2 NT5E NTNG1 OBSL1 OCRL OFD1 ORC1 P3H1 PAFAH1B1 PALB2 PAPSS2 PAX3 PAX6 PCNT PCYT1A PDE11A PDE4D PDGFRB PEX7 PGM3
PHEX PHF6 PHF8 PHGDH PIEZO2 PIGA PIGT PIK3CA PIK3R2 PLEC PLEKHG5 PLOD1 PLOD2 PLOD3 PMM2 PMP22 POC1A POLD1 POMGNT1 POMK POMT1 POMT2 POR PORCN PPIB
PQBP1 PRDM16 PRDM5 PRKAR1A PRKCSH PRPS1 PRX PSAT1 PTCH1 PTCH2 PTDSS1 PTEN PTH1R PTPN11 PUF60 PUS1 PYCR1 RAB18 RAB23 RAB33B RAB3GAP1 RAB3GAP2 RAD21 RAD51C RAF1
RAI1 RAPSN RB1 RBBP8 RBCK1 RBM28 RBM8A RECQL4 RET RETREG1 RFC2 RIN2 RIT1 RMRP RNU4ATAC ROBO3 ROR2 RPGRIP1L RPS19 RPS6KA3 RTEL1 RUNX2 RYR1 SALL4 SBDS
SBF1 SBF2 SC5D SCARB2 SCN4A SCN9A SDCCAG8 SDHB SDHC SDHD SEC23A SEC63 SELENON SEMA3E SEMA5A SERPINF1 SERPINH1 SETBP1 SETD5 SETX SF3B4 SGCA SGCG SGSH SH2B1
SH3PXD2B SH3TC2 SHANK3 SHH SHOC2 SHOX SIL1 SIX1 SIX3 SKI SLC12A6 SLC16A2 SLC25A19 SLC26A2 SLC29A3 SLC2A10 SLC35D1 SLC39A13 SLC52A2 SLC52A3 SLCO2A1 SLX4 SMAD3 SMAD4 SMARCA2
SMARCA4 SMARCAL1 SMARCB1 SMARCE1 SMC1A SMC3 SMCHD1 SMOC1 SMS SNRPN SOS1 SOST SOX11 SOX2 SOX9 SP7 SPART SPAST SPG7 SPRED1 SQSTM1 SRCAP SRD5A3 STAC3 STAT3
SUFU SUMF1 TBC1D20 TBCE TBL2 TBX1 TBX15 TBX2 TBX4 TBX5 TBX6 TBXAS1 TCF4 TCIRG1 TCTN1 TCTN2 TCTN3 TECPR2 TERC TERT TFAP2A TGFB1 TGFB2 TGFBR1 TGFBR2
TINF2 TMCO1 TMEM138 TMEM165 TMEM216 TMEM231 TMEM237 TMEM67 TNFRSF11A TNFRSF1A TNNI2 TNNT3 TNPO3 TNXB TOR1A TPI1 TPM2 TPM3 TRAPPC11 TRAPPC2 TRAPPC9 TRIM32 TRIP11 TRMT10A TRPS1
TRPV4 TTC8 TTI2 TTPA TUBGCP6 TWIST1 TWIST2 UBA1 UBE2A UBE3A UFD1 UPB1 UPF3B UROS USB1 VANGL1 VANGL2 VCP VDR VIPAS39 VPS13B VPS33B VPS37A VPS53 WASHC5
WDPCP WDR35 WDR81 WNK1 WNT1 WNT3 WNT3A WNT5A WNT7A WRAP53 WT1 XYLT1 YARS2 YWHAE ZBTB20 ZC4H2 ZDHHC9 ZIC3 ZMPSTE24 ZNF423 ZNF469 ZSWIM6
